Kinase: UHMK1 (U2AF homology motif kinase 1)
Species: Homo sapiens
Database: KEA3, mentha library
Content: binding partners from mentha

Interacting proteins (9):
ABL1 EDEM2 ELAVL1 LMO1 NDUFAF3 RGS8 SF1 TMSB4X TSGA10IP
